Abnormal Brown Fat Cell Morphology MP:0009116
Mus musculus, Enrichr library MGI Mammalian Phenotype Level 4 2024

Set type: genes associated with a phenotype
Resource: http://www.informatics.jax.org/

Genes (13):
Adipor2, Arrdc3, Cav1, Fgf21, Fgl1, Mc3r, Ncoa3, Pck1, Plin3, Pparg, Snrk, Twist2, Zfp516
